# cyclic nucleotide biosynthetic process

Organism: Candida parapsilosis CDC317
Source: Gene Ontology annotations
Aspect: biological process
Evidence codes: IEA electronic annotation

The chemical reactions and pathways resulting in the formation of a cyclic nucleotide, a nucleotide in which the phosphate group is in diester linkage to two positions on the sugar residue.

Genes annotated directly (1):
- CYR1 (adenylate cyclase): acts upstream of or within, IEA

Identifier: GO:0009190
Synonyms: cyclic nucleotide anabolism; cyclic nucleotide biosynthesis; cyclic nucleotide formation; cyclic nucleotide synthesis
Parent terms: is a nucleotide biosynthetic process; is a cyclic nucleotide metabolic process
